FAM187B
Homo sapiens, Enrichr library BioPlex 2017

Set type: proteins that physically interact with the named protein or belong to its complex
Resource: http://bioplex.hms.harvard.edu/

Genes (10):
HSPA5, SOAT1, TUBA1A, CANX, SPPL2B, SLC25A6, MOSPD2, HSPA8, VRK2, RPL23
